ZNF775 (zinc finger protein 775)
Homo sapiens, ChEA3 tissue library, innate immunity

Content: genes co-expressed with the factor in samples of this tissue

Co-expressed genes (300):
REPIN1, TLE5, LRRC61, PTGES2, ZBED10P, ZER1, FUT7, AVEN, WNT10A, EPS8L2, NELFB, SCT, SLC37A1, BSPRY, H1-10, TP53I13, AC018755.16, CARD11, CARMIL2, HYAL3, MST1R, ANO9, CLIC3, TEDC1, GRSF1,
IFNLR1, PPP1R16B, CIB2, TOP6BL, NHLRC4, HSH2D, VOPP1, C3orf18, IZUMO4, LSR, TBC1D13, RPS6KA4, EPS8L1, EOLA1, ERLN, TRAF4, RP5-1028K7.3, NAPSB, ZNF837, PFKL, ZDHHC18, PROB1, SEMA7A, PPP1R14A, SMPD3,
SLC25A47P1, PHLDB3, PLAAT3, MIA, AMIGO3, SERPINF2, ORMDL3, HRNR, ABHD15, FBXW4, RNF208, PARP10, MAP2K6, LORICRIN, CYYR1, TBC1D4, NUDT18, CCDC88B, SYMPK, MMP25, MAP3K14, TRABD, DRD4, UBE2F, SEC61B,
CCDC102A, LILRA4, TMEM102, SPINT2, RHEX, RECQL5, USP20, TPRN, SIDT1, CCL17, MICAL1, MTMR1, NECTIN1, C19orf81, FCHSD2, IRF7, SLC12A3, PBXIP1, PPP6R2, AC008984.6, SLA2, ITM2C, TOMM34, TMEM185A, XPNPEP1,
CCL22, SCN11A, SGSM3, PKN1, RHOF, HMGN3, RP11-1415C14.3, SLC15A4, TMIGD2, PKN3, TSPAN13, CPLX1, SMIM5, CEP128, IRF4, C8orf82, RHOV, RASSF7, GALT, PACSIN1, ANKRD33B, MED16, PPCDC, TRAPPC12, CCDC61,
RANGAP1, KCNN1, SNTA1, VPS51, MVD, SCAMP5, SPIB, YPEL5, FAM234A, ST3GAL2, DCK, AZIN2, CSF2RB, GYS1, AJM1, GRAMD1B, PPP1R14B, LYPD3, PHETA2, HARS1, IRF8, RP11-298A10.1, TMEM139, NUB1, SLC32A1,
ACTN4, HERPUD1, SNX11, P2RY14, IRF3, BCAT2, CBX6, PLAC8, NLRP7, JADE2, TTC39A, IVD, RAB29, PLD4, PTCRA, FLNB, SELPLG, CBR3, EPHA2, TAPBP, SPATA24, PIK3CG, AGFG2, LRRC45, TMCC3,
ZDHHC13, TEF, CERS6, SH3GLB2, SYNGR2, NGLY1, ENO3, MMP23B, CSNK1G2, USP5, OFD1, NEK8, OR3A3, RAMP2, FBXO31, EIPR1, P2RX3, TMEM41A, PPM1J, ZFAT, RABL6, GZMB, STK11, MZB1, ST6GALNAC4,
CRIP1, CTB-102L5.4, DHTKD1, INTS1, TXNDC5, CYP4F35P, IL18R1, IQCB2P, TUBGCP6, CYP4F32P, CPSF4, SLC5A6, HEMK1, ACADS, XXBAC-BPG246D15.9, KIF2A, GUCA2B, ZC3H7B, BAD, PLVAP, ANKRD53, PICK1, WARS1P1, TUT1, DIPK1A,
TTYH2, FSCN1, JADE3, SPINK2, BCL7A, SEPHS1, BCL7C, PCP2, TMEM101, TXN, SULF2, FN3KRP, CASZ1, LRSAM1, LIME1, ENKD1, TSC22D4, C19orf33, MYCL, RUBCN, ABHD8, PTPA, KHK, FNBP1, DHRS11,
NET1, LY75, P2RX2, EOLA2, ENDOG, CYP4Z1, BCL2L11, ST7, AP000344.4, UPK3BP1, PAXX, ZNF589, DSG2, ADAM19, PCNX3, ARHGAP22, FMO6P, UNC119, DYRK1B, ANXA6, MVP, CCR12P, ERN1, GNB2, AVPR1B,
RP1-302G2.5, C16orf86, SIRAL2, PPP1R16A, IDH3A, RFXANK, ALG1L2, TSEN54, CCDC120, HMG20B, PACS1, ATRIP, PPDPF, LSP1, MIR1199, MVK, GUCA1A, PLXNA4, FAM53B, MAP1A, CCDC28B, VIPR2, RGS7, SSTR3, CNPPD1
